Organism: Homo sapiens
Source: Enrichr library ARCHS4 TFs Coexp
Set type: genes whose expression correlates most with the named gene across public RNA-seq samples
Resource: http://amp.pharm.mssm.edu/archs4

Genes (299):
AACS ABCA9 ABCC9 AC019109.1 AC073065.3 AC110926.4 ACBD7 ACKR2 ACOT11 ADAMTS4 ADAMTSL3 ADGRD2 AGO3 AKR1B15 AL023806.1 AL353898.1 ALG14 AMD1P4 ANKRD30B AP006285.1 AP006285.2 AP4S1 ARGFXP1 ASB3 ASTN2
ATP1A4 BCAS4 BDP1P BNIP3P28 C12orf60 C15orf40 C1orf167 C2CD3 C2orf81 C2orf92 C4orf36 C5AR2 CA5A CACNB4 CARD14 CATSPER2 CATSPERB CATSPERG CCDC122 CCDC125 CCDC144A CCDC30 CCDC62 CCL16 CDKL5
CFAP221 CFAP69 CFAP92 CFAP97D1 CHRM5 CHST12 CLN5 CMB9-22P13.1 CNKSR3 COA5 CRYBB2P1 CTB-134H23.3 CTC-281F24.3 CTC-539A10.7 CTC1 CTD-2521M24.4 CYB5R5 CYP46A1 CYSLTR1 DACT3 DAPK2 DDX25 DISP2 DMAC2L DOCK8-AS1
DYNAP EFCAB11 EFCAB12 F2RL3 FAM184B FAM221A FAM228B FBXL18 FBXO48 FOXL2NB FRK FRMPD1 FTO GALR1 GEMIN6 GNRHR2 GPR137C GPR155 GTF2IP7 GTF2IRD2 GYG2P1 HCAR1 HELB HERC2P5 HERC2P8
HLA-L HNRNPA1P54 HTN1 HTRA4 HYKK HYPK INO80C INTU IZUMO2 KCNA7 KCNE4 KCNG4 KCNV1 KCTD19 KIF6 KIR3DX1 KLHL28 L2HGDH LASP1NB LCTL LDHAL6CP LHFPL5 LINC02210 LINC02898 LPO
LRRC36 LRRC57 LRRC74B LRTOMT LYPD5 LYRM4 MANSC1 MAS1 MCF2L2 MDS2 METTL21A METTL2B MGAT4C MGC2752 MIPOL1 MOGAT3 MORN3 MPV17L MRPS17P1 MTND4P30 MTRFR MYCBPAP MYLK3 MYO15A NOS1
NPAP1 NPFFR1 NRXN1 NUGGC ODF2L OLA1P3 OPA3 OPHN1 OR7D2 OR7E94P ORC4 PCDHA4 PCDHB1 PCDHB13 PCDHGA1 PCDHGA8 PDE11A PDE12 PDE4C PDZD7 PEX26 PGBD4 PGPEP1 PKD1L2 PLA2G4C
POLN POLR3A PPP5D1P PSPN RAD51D RASGRP3 RDH13 RILPL1 RNFT2 RP11-111M22.2 RP11-153I24.5 RP11-153M7.3 RP11-15G8.1 RP11-286N22.8 RP11-307A17.2 RP11-386I23.1 RP11-455G16.1 RP11-484L7.2 RP11-570L14.1 RP11-583F2.1 RP11-586D19.1 RP11-720N19.1 RP11-749H20.3 RP11-74M13.4 RP11-809N15.3
RP5-1000K24.2 RPL36AP33 RPP14 RPS6KA5 RPSAP36 RSPH3 SCAND3 SCRN3 SGK3 SH2D3A SHISA9 SLC14A2 SLC1A6 SLC24A4 SLC25A16 SLC35E3 SLC36A2 SLC4A8 SLC60A2 SLC9A4 SLFN12L SPATA6L SPC25 SPINK9 SPIRE2
SPRYD4 SSTR2 TBC1D8B TCAF2 TCEANC2 TCF23 TFAP4 TLCD2 TLK1 TMC2 TMEM105 TMEM116 TMEM182 TMEM192 TMEM212 TMEM213 TMEM266 TMEM78 TMPRSS11BNL TOGARAM2 TPTE2P2 TRIM72 TRIM73 TSLIG3C TTC7B
USHBP1 USP8 WDPCP WDR31 WTIP XKR4 XKR9 YIPF4 YWHAQP5 ZBTB25 ZBTB8A ZBTB8B ZC3H11D ZC3H8 ZDHHC15 ZDHHC24 ZKSCAN3 ZNF101 ZNF154 ZNF169 ZNF225 ZNF26 ZNF283 ZNF347 ZNF37A
ZNF37BP ZNF382 ZNF383 ZNF445 ZNF506 ZNF554 ZNF556 ZNF562 ZNF665 ZNF674 ZNF70 ZNF713 ZNF716 ZNF785 ZNF788P ZNF793 ZNF8 ZNF814 ZNF829 ZNF844 ZNF850 ZNF891 ZNF99 ZSCAN5A

Gene set: ZNF774 human tf ARCHS4 coexpression
